Organism: Nakaseomyces glabratus CBS 138
Source: Gene Ontology annotations
Aspect: biological process
Evidence codes: IEA electronic annotation; IMP mutant phenotype

Genes annotated directly (15):
- EPA1 (EPA1): acts upstream of or within, IMP PMID:38743788
- HTZ1 (histone H2AZ): acts upstream of or within, IMP PMID:38743788
- HAP5 (Hap5p): acts upstream of or within, IMP PMID:28615656; IMP PMID:34710198
- HAP4 (transcription factor HAP4): acts upstream of or within, IMP PMID:28615656
- AP5: acts upstream of or within, IMP PMID:28615656
- CAGL0I06985g: acts upstream of or within, IEA
- SEF1 (Sef1p): acts upstream of or within, IMP PMID:27795405
- CTH2: acts upstream of or within, IMP PMID:27795405
- HLP: acts upstream of or within, IMP PMID:24987864
- HOG1 (mitogen-activated protein kinase HOG1): acts upstream of or within, IMP PMID:38743788
- YFH1 (ferroxidase): acts upstream of or within, IEA
- VPS34 (phosphatidylinositol 3-kinase VPS34): acts upstream of or within, IMP PMID:27729452
- SUB2 (ATP-dependent RNA helicase SUB2): acts upstream of or within, IMP PMID:38743788
- SSR1: acts upstream of or within, IMP PMID:24987864
- AFT1 (DNA-binding transcription factor AFT1): acts upstream of or within, IMP PMID:27795405

Further genes annotated to more specific terms (4):
FRE6 AFT2 SIT1 FTR1

GO term: intracellular iron ion homeostasis
A homeostatic process involved in the maintenance of a steady state level of iron ions within a cell.
Identifier: GO:0006879
Synonyms: cellular iron ion homeostasis
Parent terms: is a intracellular monoatomic cation homeostasis; is a inorganic ion homeostasis
Child terms with annotated genes: cellular response to iron ion starvation (3); iron import into cell (4)
